Organism: Homo sapiens
Source: Enrichr library Rummagene transcription factors
Set type: gene sets mined from supplementary tables of open-access papers
Resource: https://rummagene.com/

Genes (619):
ABHD3, ABHD8, ACBD4, ACSM3, ACTN1, ACTR5, ACVR2B, ACY1, ADAR, AFF4, AGBL5, AHR, AK7, AKR1C1, AKR1C2, AKR1C3, AKR1C4, ALDOB, ALKBH1, ALX1, AMD1, AMDHD1, AMMECR1L, ANKRD34B, ANKRD44,
ANKS1A, ARAF, ARHGAP18, ARHGAP26, ARHGEF4, ARL9, ARNT, ASB6, ASF1A, ATCAY, ATF1, ATG14, ATP10A, ATP13A5, ATP5MC3, AVL9, B4GALT6, B4GAT1, BBS2, BBS7, BFAR, BICDL1, BLOC1S1, BLTP3A, BLTP3B,
BMPR2, BRCA1, BRD8, BRF1, BTBD3, BTG1, BZW1, CAB39L, CABP4, CADM3, CALB1, CANX, CASP8AP2, CASR, CBX3, CCAR1, CCDC12, CCDC136, CCDC141, CCDC27, CCDC39, CCDC9, CCNH, CCNT2, CCSAP,
CD44, CDC123, CDC42EP3, CDC50B, CDC7, CDCA8, CDHR3, CDK17, CDK6, CDR2, CDS1, CEBPZOS, CELF6, CENPK, CENPS, CENPS-CORT, CEP135, CEP55, CFAP299, CFI, CGN, CISD2, CNDP1, CNOT1, CNOT6L,
CNRIP1, CNTFR, CNTLN, COG6, COG8, COIL, COL17A1, COMMD1, COQ3, COXFA4L2, CPLX3, CPSF2, CREB3, CREB3L1, CROCC, CROT, CRYBG2, CSNK1G3, CSRNP2, CTBS, CTDSPL2, CTNNBL1, CTPS2, CUX1, CXCR4,
CYP26A1, CYP27A1, DAAM2, DBF4, DCK, DCTN1, DCUN1D5, DDX10, DDX54, DEPDC7, DHODH, DHRS11, DICER1, DLX1, DNAJC17, DNAJC25, DNAJC25-GNG10, DNAL1, DNTTIP2, DOCK5, DPPA2, DSE, DTHD1, DTX4, DUSP26,
DUSP5, E2F6, EAPP, EDC4, EEF1AKMT3, EIF3H, EIF4A2, ELF5, ELL2, ELOVL6, EME1, EMSY, ENTREP2, ENTREP3, EPB41L2, EPB41L5, EPG5, EPHX1, ERCC3, ETF1, EXOC8, FAM177A1, FAM187A, FANCC, FASTKD3,
FAT1, FAT4, FAU, FBXL12, FBXO36, FBXO45, FDFT1, FDX1, FGD4, FGFBP3, FIBCD1, FMO5, FOCAD, FOXI3, FRMD4A, FURIN, FZD6, GABPB1, GABRA1, GART, GCLM, GCNT4, GKAP1, GLMN, GLO1,
GM2A, GMPPA, GNPTAB, GOSR2, GOT2, GPBP1, GPR152, GRIPAP1, GSPT1, GSTCD, GTF2F1, GTF2IRD1, HAP1, HAX1, HBQ1, HCK, HDAC5, HERPUD2, HLF, HMX3, HNRNPA2B1, HNRNPL, HPS4, ICAM5, IL17F,
IMPDH1, INAFM1, INSYN2A, INTS12, INTS8, IQCK, IRAK2, IRAK4, IRF2BP2, ITGA2B, IVNS1ABP, JAK3, JPT2, KAT2B, KDM5A, KHDRBS1, KIF20A, KIF24, KIF2A, KIFC1, KLF3, KLF4, KLHL14, KLHL41, KMT2C,
KNL1, KNOP1, LARP4, LCA5L, LDLRAD3, LENG1, LHX2, LMAN2L, LMO2, LPAR1, LRBA, LRCH3, LRP1, LRP12, LRRC28, LRRC42, LRRC58, LXN, LZTS1, MAB21L1, MAD2L1, MAGOHB, MANBA, MANBAL, MAPK1IP1L,
MARCHF7, MBIP, MCCC1, MCM10, MCOLN1, MCU, MED17, MED24, MED7, MEGF8, MEIOC, METTL1, METTL21A, METTL24, MFAP1, MGAT1, MICAL3, MIEF2, MKS1, MMUT, MNAT1, MOCS1, MOGS, MOSPD3, MRPL11,
MRPL27, MRPL34, MRPL49, MRPS10, MSL3, MT1X, MT2A, MTIF2, MTR, MTRF1L, MTRR, MUL1, NAA30, NAAA, NACA, NACC1, NANOG, NANOGP1, NANOGP8, NBR1, NCBP2, NCBP2AS2, NCBP2L, NCOA6, NDUFAF4,
NDUFB1, NHP2, NIP7, NIPA2, NOB1, NOS2, NPEPPS, NPR1, NR1I3, NRBF2, NT5C2, NT5DC1, NUCLEOLIN, NUDT21, NUDT3, NUDT5, NUP107, NUP205, OBI1, ODF1, OGA, OGFOD1, OLIG2, OPTN, OR8D2,
PAIP2B, PARD3, PATL1, PCDH1, PCDH10, PCED1B, PCLO, PCSK4, PCYT1B, PDCD2L, PDCL3, PDE4A, PDIK1L, PDZK1IP1, PEX26, PGAM5, PGAP4, PHF14, PHF20, PHF21B, PHF23, PI4KB, PIF1, PIGZ, PIK3C2A,
PITX2, PLAC8, PLCD3, PLXNC1, PNKD, POC1A, POF1B, POGLUT3, POLH, POLR1C, POM121L2, POR, PORCN, PPA1, PPARD, PPP1CB, PPP1R36, PPP3CC, PPP4R3C, PPWD1, PRAF2, PRDM2, PRKAR1A, PROCA1, PROS1,
PRPF39, PRPH2, PRRC2C, PRRX2, PRTG, PSMA3, PSMD12, PTAR1, PTPN11, PYCR2, QTMAN, RAB11FIP2, RAB2A, RAB30, RALGPS2, RANGRF, RAP1GAP2, RAPH1, RBBP4, RBM10, RBM14, RBM14-RBM4, RBM39, RBM43, RBM6,
RBPJ, RC3H1, RCC1, RCC1L, REEP6, RGS7BP, RHOBTB3, RHPN2, RHPN2P1, RIOK2, RITA1, RNF168, RNF180, RNF187, RNF25, RPAP2, RPL17, RPL26, RPL26L1, RPL4, RPP40, RPS27L, RPS4X, RPS6KA1, RRS1,
RUFY1, RUSC2, S100A8, SAC3D1, SAFB2, SALL2, SAMD8, SCAF8, SCG3, SCN3B, SDF2, SERPINB8, SFMBT2, SFSWAP, SFXN4, SGIP1, SGO1, SH3BP5L, SHB, SHQ1, SKA2, SLC10A7, SLC12A4, SLC12A8, SLC25A17,
SLC25A2, SLC25A27, SLC25A40, SLC30A10, SLC30A3, SLC35A2, SLC38A7, SLC39A8, SLC41A2, SLC46A2, SLC51A, SLC68A1, SLC6A5, SLC9A9, SLIRP, SLX9, SMAD6, SMAP2, SMIM20, SNRPE, SNX22, SON, SOS1, SOX14, SOX15,
SOX6, SPRED2, SPRTN, SRPK2, SRRD, SRSF12, SRSF3, SSBP1, SSPN, STK36, STK38, STN1, STPG2, STUM, SUCLA2, SULT1C3, SULT1C4, SUOX, SUPT6H, SVEP1, SVIL, SYNC, SYNE1, SYNE3, SYNJ1,
TAF11, TAF1B, TBC1D1, TBC1D10A, TBC1D10B, TBPL1, TDRD1, TECPR1, TEX261, TFIP11, TGFA, THAP11, THAP3, TIA1, TIMM8A, TINAG, TJP3, TKT, TLK1, TLN1, TM4SF5, TMEM171, TMEM177, TMEM192, TMEM209,
TMEM222, TMEM33, TMEM70, TMEM82, TMOD4, TOB2, TRIB1, TRIM34, TRIM39, TRMT1, TRMT6, TRNAU1AP, TSGA10, TSLIG1, TSPAN2, TSPAN9, TUB, TUT7, TWF1, UBA1, UBE2G2, UBE2N, UBE2NL, UBN2, UNK,
USH2A, USP26, USP43, VCP, VPS9D1, WDR12, WDR53, WDR70, WDR76, WSCD1, WWP2, XAF1, XPO5, XTBD1, YARS2, YIPF3, YIPF5, YPEL2, ZC3H18, ZCCHC12, ZCCHC18, ZDHHC14, ZDHHC20, ZFYVE19, ZMYND11,
ZNF217, ZNF235, ZNF248, ZNF276, ZNF280B, ZNF318, ZNF486, ZNF506, ZNF575, ZNF618, ZNF679, ZNF722, ZNF735, ZNF770, ZNHIT3, ZSCAN26, ZSWIM1, ZSWIM2, ZWILCH

Gene list: PMC7498599-41467 2020 18508 MOESM11 ESM.xlsx-8cell GSC-Unnamed 1 GSC
Study: PMC7498599
